Organism: Mus musculus
Source: Alliance of Genome Resources disease annotations
Evidence codes: IEA electronic annotation; TAS traceable author statement

Associated genes (9):
- Baiap2 (brain-specific angiogenesis inhibitor 1-associated protein 2): implicated via orthology, IEA based on BAIAP2 (Hsa)
- Drd2 (dopamine receptor D2): marker via orthology, IEA based on Drd2 (Rno)
- Drd4 (dopamine receptor D4): implicated via orthology, IEA based on DRD4 (Hsa)
- Hcn4 (hyperpolarization-activated, cyclic nucleotide-gated K+ 4): implicated via orthology, IEA based on HCN4 (Hsa)
- Hdc (histidine decarboxylase): implicated, TAS (Hdc<tm1Nagy>) PMID:24411733 | implicated via orthology, IEA based on HDC (Hsa)
- Met (met proto-oncogene, receptor tyrosine kinase): implicated, TAS (Met<tm1Sst>) PMID:21195751
- Slc6a3 (solute carrier family 6 (neurotransmitter transporter, dopamine), member 3): implicated, TAS (Slc6a3<tm2Mca>) PMID:15710042
- Slitrk1 (SLIT and NTRK-like family, member 1): implicated, TAS (Slitrk1<tm1Jaru>) PMID:18794888 | implicated via orthology, IEA based on SLITRK1 (Hsa)
- Tdo2 (tryptophan 2,3-dioxygenase): implicated via orthology, IEA based on TDO2 (Hsa)

Disease: Gilles de la Tourette syndrome
A tic disorder that is characterized by multiple physical (motor) tics and at least one vocal (phonic) tic present for more than a year.
Identifier: DOID:11119
Synonyms: chronic motor and vocal tic disorder; combined multiple motor and vocal tic disorder; Gilles de la Tourette's disease; Gilles De La Tourette's Syndrome; GTS; Guinon's disease
Parent terms: is a syndrome; is a tic disorder; is a basal ganglia disease; is a Nervous System Heredodegenerative Disorders
